Gene group: 3-hydroxyacyl-coa dehydrogenases (HADH)
Species: Drosophila melanogaster
Database: FlyBase gene groups
Identifier: FBgg0001074
Parent terms: subgroup of Ch-oh oxidoreductases, nad or nadp as acceptor (OXRNAD)

Members (2):
- Mtpalpha (Mitochondrial trifunctional protein alpha subunit)
- Mfe2 (peroxisomal Multifunctional enzyme type 2)
